Kinase: CAMK2A (calcium/calmodulin dependent protein kinase II alpha)
Organism: Homo sapiens
Source: PTMsigDB
Category: kinase substrate sites from in vitro kinase-to-phosphosite screens

Substrates and sites (139):
- AARSD1 (alanyl-tRNA synthetase domain containing 1): S174
- ABCC1 (ATP binding cassette subfamily C member 1 (ABCC1 blood group)): S800
- ABCF1 (ATP binding cassette subfamily F member 1): S140; S105; S595; T108
- ACIN1 (apoptotic chromatin condensation inducer 1): S661
- ACTN4 (actinin alpha 4): T69
- AKAP12 (A-kinase anchoring protein 12): S543
- AKAP8 (A-kinase anchoring protein 8): S399
- ALYREF (Aly/REF export factor): S8
- ANKS1A (ankyrin repeat and sterile alpha motif domain containing 1A): S663
- ANLN (anillin, actin binding protein): S225
- APC (APC regulator of Wnt signaling pathway): S1760
- ARFGAP2 (ARF GTPase activating protein 2): S325; S261
- ARFGAP3 (ARF GTPase activating protein 3): S410; S323
- ARL6IP4 (ARF like GTPase 6 interacting protein 4): S137
- ATP5F1A (ATP synthase F1 subunit alpha): S65
- BAG2 (BAG cochaperone 2): S31
- BCLAF1 (BCL2 associated transcription factor 1): S196
- BOD1L1 (biorientation of chromosomes in cell division 1 like 1): S484
- BPTF (bromodomain PHD finger transcription factor): S1310
- C1orf226 (chromosome 1 open reading frame 226): S258
- C2CD5 (C2 calcium dependent domain containing 5): S305
- CAMK2A (calcium/calmodulin dependent protein kinase II alpha): T305; T306
- CAMK2B (calcium/calmodulin dependent protein kinase II beta): T306; T307; T311
- CAMSAP2 (calmodulin regulated spectrin associated protein family member 2): S1286; S437
- CAPRIN1 (cell cycle associated protein 1): S307
- CCDC6 (coiled-coil domain containing 6): S323
- CCDC88C (coiled-coil and HOOK domain protein 88C): S51
- CDCA3 (cell division cycle associated 3): S94
- CNOT12 (CCR4-NOT transcription complex subunit 12): S1620; S437; S920
- CNPY2 (canopy FGF signaling regulator 2): S178
- CPS1 (carbamoyl-phosphate synthase 1): S537
- CSDE1 (cold shock domain containing E1): T761
- CTTN (cortactin): S322
- DDX10 (DEAD-box helicase 10): S831
- DFFA (DNA fragmentation factor subunit alpha): S28
- DHX16 (DEAH-box helicase 16): S106
- DHX30 (DExH-box helicase 30): S187
- DHX38 (DEAH-box helicase 38): S211
- DYNLL1 (dynein light chain LC8-type 1): S14
- EBNA1BP2 (EBNA1 binding protein 2): S264
- EEF1D (eukaryotic translation elongation factor 1 delta): S86
- EIF3C (eukaryotic translation initiation factor 3 subunit C): S39
- EIF3G (eukaryotic translation initiation factor 3 subunit G): S189
- EIF4B (eukaryotic translation initiation factor 4B): S131
- EIF5B (eukaryotic translation initiation factor 5B): S66
- EME1 (essential meiotic structure-specific endonuclease 1): S87
- EPB41 (erythrocyte membrane protein band 4.1): T859
- EPRS1 (glutamyl-prolyl-tRNA synthetase 1): S747
- EPS8L2 (EPS8 signaling adaptor L2): S709
- FERMT2 (FERM domain containing kindlin 2): S666
- GCN1 (GCN1 activator of EIF2AK4): S2657
- GFPT1 (glutamine--fructose-6-phosphate transaminase 1): S243
- GIT1 (GIT ArfGAP 1): S592
- GTF2F1 (general transcription factor IIF subunit 1): T156
- H1-10 (H1.10 linker histone): S2
- HDGFL2 (HDGF like 2): S395; S397
- HNRNPA2B1 (heterogeneous nuclear ribonucleoprotein A2/B1): T140
- HNRNPH1 (heterogeneous nuclear ribonucleoprotein H1): S23
- HNRNPK (heterogeneous nuclear ribonucleoprotein K): S396
- HNRNPM (heterogeneous nuclear ribonucleoprotein M): S579
- HNRNPU (heterogeneous nuclear ribonucleoprotein U): S59
- HSPB1 (heat shock protein family B (small) member 1): S15
- IKBKG (inhibitor of nuclear factor kappa B kinase regulatory subunit gamma): S196
- INF2 (inverted formin 2): S1194
- KIAA1143 (KIAA1143): S146
- KRI1 (KRI1 homolog): S171
- LMO7 (LIM domain 7): S471; S1176
- LRPAP1 (LDL receptor related protein associated protein 1): S247
- LUC7L2 (LUC7 like 2, pre-mRNA splicing factor): S18
- MACF1 (microtubule actin crosslinking factor 1): S2362
- MFAP1 (microfibril associated protein 1): S132; S133
- MKI67 (marker of proliferation Ki-67): S1098; T1764
- MYO1E (myosin IE): S1002
- NCAPH (non-SMC condensin I complex subunit H): S78
- NDRG3 (NDRG family member 3): S244; T240
- NEDD1 (NEDD1 gamma-tubulin ring complex targeting factor): S307
- NSFL1C (NSFL1 cofactor): S192
- NUCKS1 (nuclear casein kinase and cyclin dependent kinase substrate 1): S113
- NUDC (nuclear distribution C, dynein complex regulator): S136
- PA2G4 (proliferation-associated 2G4): S383; S2
- PABIR2 (PABIR family member 2): S58
- PACS1 (phosphofurin acidic cluster sorting protein 1): S528
- PAK4 (p21 (RAC1) activated kinase 4): S41
- PALLD (palladin, cytoskeletal associated protein): S479
- PARG (poly(ADP-ribose) glycohydrolase): S178
- PDAP1 (PDGFA associated protein 1): S60
- PDCD4 (programmed cell death 4): S76
- PEA15 (proliferation and apoptosis adaptor protein 15): S116
- PGD (phosphogluconate dehydrogenase): S116
- PIP5K1A (phosphatidylinositol-4-phosphate 5-kinase type 1 alpha): S473
- PJA2 (praja ring finger ubiquitin ligase 2): S253
- PLIN3 (perilipin 3): S136
- PPP1R12A (protein phosphatase 1 regulatory subunit 12A): S936
- PPP1R2 (protein phosphatase 1 regulatory inhibitor subunit 2): S121
- PPP2R5D (protein phosphatase 2 regulatory subunit B'delta): S566
- PRCC (proline rich mitotic checkpoint control factor): S267
- PRDX2 (peroxiredoxin 2): S112
- PROSER2 (proline and serine rich 2): T45
- PRRC2C (proline rich coiled-coil 2C): S1248; T1244
- RBM10 (RNA binding motif protein 10): S844
- RBM14 (RNA binding motif protein 14): S618; S623
- RBM39 (RNA binding motif protein 39): S311
- RDX (radixin): S533
- RPL10A (ribosomal protein L10a): S3
- RPL13 (ribosomal protein L13): S97
- RPL4 (ribosomal protein L4): S55
- RPL5 (ribosomal protein L5): S185; S187
- RPLP0 (ribosomal protein lateral stalk subunit P0): S242
- RPS6 (ribosomal protein S6): S6; T10
- RRM1 (ribonucleotide reductase catalytic subunit M1): S780
- RRP1B (ribosomal RNA processing 1B): S404
- SART1 (spliceosome associated factor 1, recruiter of U4/U6.U5 tri-snRNP): S378
- SERBP1 (SERPINE1 mRNA binding protein 1): S199; S391; S394; S243; T255
- SLK (STE20 like kinase): T1202
- SNRNP70 (small nuclear ribonucleoprotein U1 subunit 70): S410
- SNU13 (small nuclear ribonucleoprotein 13): S122
- SNW1 (SNW domain containing 1): T180
- SRRM2 (serine/arginine repetitive matrix 2): S854; S1539; S846; T848
- SSRP1 (structure specific recognition protein 1): S437
- SUB1 (SUB1 regulator of transcription): S12; S104; S111
- SUPT16H (SPT16 homolog, facilitates chromatin remodeling subunit): S650
- SVIL (supervillin): S488; S542
- TJP1 (tight junction protein 1): S1031
- TMSB10 (thymosin beta 10): S12
- TNS1 (tensin 1): S621
- TPI1 (triosephosphate isomerase 1): S198
- UBA5 (ubiquitin like modifier activating enzyme 5): S45
- UBR5 (ubiquitin protein ligase E3 component n-recognin 5): S327
- USP8 (ubiquitin specific peptidase 8): S716
- VIPAS39 (VPS33B interacting protein, apical-basolateral polarity regulator, spe-39 homolog): T21
- WASHC2A (WASH complex subunit 2A): S1032
- WASHC2C (WASH complex subunit 2C): S975; S976
- XRCC6 (X-ray repair cross complementing 6): S477
- YAP1 (Yes1 associated transcriptional regulator): S109; T114
- YBX1 (Y-box binding protein 1): S165; S167; S174
- YBX3 (Y-box binding protein 3): S369; S370; S203; T158
- YWHAE (tyrosine 3-monooxygenase/tryptophan 5-monooxygenase activation protein epsilon): S233
- ZNF593 (zinc finger protein 593): S98
- ZRANB2 (zinc finger RANBP2-type containing 2): S120; S188
